Organism: Canis lupus familiaris
Source: Gene Ontology annotations
Aspect: biological process
Evidence codes: IBA biological aspect of ancestor; IEA electronic annotation; ISS sequence or structural similarity

Genes annotated directly (4):
- PSEN1 (presenilin 1): involved in, ISS
- HERPUD1 (homocysteine inducible ER protein with ubiquitin like domain 1): involved in, IBA; IEA
- TMCO1 (transmembrane and coiled-coil domains 1): involved in, IEA; IBA
- SELENOK (selenoprotein K): involved in, IBA; IEA

Genes annotated directly: involved in, IEA (5):
- CCDC47 (coiled-coil domain containing 47)
- BAK1 (BCL2 antagonist/killer 1)
- KCNK16 (potassium two pore domain channel subfamily K member 16)
- PACS2 (phosphofurin acidic cluster sorting protein 2)
- KCTD17 (potassium channel tetramerization domain containing 17)

Further genes annotated to more specific terms (3):
- TGM2 (transglutaminase 2)
- DMTN (dematin actin binding protein)
- THADA (THADA armadillo repeat containing)

GO term: endoplasmic reticulum calcium ion homeostasis
Any process involved in the maintenance of an internal steady state of calcium ions within the endoplasmic reticulum of a cell or between the endoplasmic reticulum and its surroundings.
Identifier: GO:0032469
Synonyms: calcium ion homeostasis in endoplasmic reticulum; calcium ion homeostasis in ER; endoplasmic reticulum calcium ion concentration regulation; ER calcium ion concentration regulation; ER calcium ion homeostasis; regulation of calcium ion concentration in endoplasmic reticulum
Parent terms: is a intracellular calcium ion homeostasis
Child terms with annotated genes: negative regulation of endoplasmic reticulum calcium ion concentration (2); smooth endoplasmic reticulum calcium ion homeostasis (1)
